# Glycerophospholipid catabolism

Organism: Homo sapiens
Source: Harmonizome dataset Reactome Pathways 2024
Set type: pathway
Association: protein-pathway associations from curated pathways
Measurement: association by literature curation

Genes (7):
ENPP6, GDE1, GDPD1, GDPD3, GDPD5, PNPLA6, PNPLA7

Link: https://reactome.org/PathwayBrowser/#/R-HSA-6814848
